# L-methionine (S)-S-oxide reductase activity

Organism: Drosophila melanogaster
Source: Gene Ontology annotations
Aspect: molecular function
Evidence codes: EXP inferred from experiment; IBA biological aspect of ancestor; IEA electronic annotation

Catalysis of the reaction: [thioredoxin]-disulfide + L-methionine + H2O = L-methionine (S)-S-oxide + [thioredoxin]-dithiol.

Genes annotated directly (1):
- MsrA (Methionine sulfoxide reductase A): enables, EXP PMID:12145281; EXP PMID:30529269; IBA; IEA

Identifier: GO:0033744
Synonyms: methionine-S-oxide reductase activity
Parent terms: is a oxidoreductase activity, acting on a sulfur group of donors, disulfide as acceptor
